Organism: Arabidopsis thaliana
Source: Plant Cistrome DAP-seq (O'Malley et al. 2016)
Assay: DAP-seq on native, methylated leaf genomic DNA
Peaks: 738
Target rule: peak summit from 1,000 bp upstream to 200 bp downstream of the gene start

Genes with a peak near their start (256):
ABCB17 ABCG35 APK2A APPR6 APX3 APX6 ARF6 ARF9 ASIL2 AT1G04171 AT1G05370 AT1G06000 AT1G06010 AT1G12390 AT1G12450 AT1G14600 AT1G19970 AT1G19980 AT1G20310 AT1G20460 AT1G23040 AT1G27990 AT1G28000 AT1G28760 AT1G29240
AT1G30350 AT1G31550 AT1G33530 AT1G49032 AT1G49110 AT1G52550 AT1G56145 AT1G62520 AT1G64010 AT1G64020 AT1G65080 AT1G67855 AT1G72800 AT1G73560 AT1G73570 AT1G74140 AT1G74360 AT1G75090 AT1G77190 AT1G77370 AT1G77420 AT1G80130 AT1G80150 AT2G01010 AT2G01023
AT2G08986 AT2G16710 AT2G18330 AT2G23348 AT2G25260 AT2G26800 AT2G31730 AT2G32050 AT2G33400 AT2G33550 AT2G34170 AT2G38350 AT2G40081 AT2G40450 AT2G43700 AT2G45620 AT2G45720 AT2G47740 AT3G04250 AT3G05130 AT3G09320 AT3G10030 AT3G11385 AT3G12180 AT3G13770
AT3G16510 AT3G18815 AT3G19390 AT3G19615 AT3G22180 AT3G26490 AT3G26990 AT3G27090 AT3G27200 AT3G43250 AT3G43710 AT3G45620 AT3G49744 AT3G50430 AT3G51265 AT3G51270 AT3G56408 AT3G57570 AT3G57720 AT3G58250 AT3G58877 AT3G61715 AT4G01270 AT4G01328 AT4G01330
AT4G01870 AT4G02250 AT4G02760 AT4G05540 AT4G09300 AT4G09690 AT4G10500 AT4G12710 AT4G14805 AT4G15885 AT4G16060 AT4G16745 AT4G17790 AT4G19390 AT4G21903 AT4G23820 AT4G23840 AT4G25800 AT4G26310 AT4G26830 AT4G30150 AT4G30310 AT4G33150 AT4G34500 AT4G34950
AT4G35030 AT4G35670 AT4G39670 AT5G05990 AT5G10310 AT5G10700 AT5G10710 AT5G14990 AT5G24165 AT5G25430 AT5G38990 AT5G44230 AT5G45990 AT5G47700 AT5G47710 AT5G48020 AT5G53850 AT5G55040 AT5G55045 AT5G61340 AT5G61360 AT5G65440 AT5G66270 AT5G67540 ATG6
ATTPPA BCS1 BHLH100 BRCC36A CBSX4 CDEF1 CDKC;1 CDL1 CHX25 CLV1 CRK36 CRK8 CW14 CYP71B2 CYP86C2 DAN1 DREB2A EIF3G2 eIFiso4G2 EIR1 ELF4 emb2737 EMF1 ERL2 ESP4
EXO70D3 EXO70H4 EXPA16 FLA17 FLS5 FNR1 FTRA2 GLTP3 GMII GRF8 GRP16 GRP19 GRP2B GSTU7 GT18 HA11 HEXO3 HMA3 HOL3 HVA22H ICK5 INDH KCS17 KING1 KLCR1
KRP6 LSU1 MAP1B MORF4 MOS2 MPK17 MTM2 MYBR1 NET3C NUDT7 PD1 PEN3 PERK14 PERK6 PEX10 PMD2 PSD2 RALFL19 RGL1 RGP1 RK1 RKF3 RLM1 RPN8A RPT4A
SARA1A SBP2 SEC SHH1 SIP1 SKIP sks8 SmD3 SPT1 SQE2 SUMO1 SYP52 TBL11 TET14 TI2 TMM TOC64-III TRP1 TRX-M4 TTL4 UBC9 UGT87A2 UMAMIT43-psi UMAMIT44 UMAMIT46
UMAMIT47 WAK5 WDL1 XCT XRCC2 XTH19

Regulon: NAC094 binding targets
Family: NAC
Product: NAC domain containing protein 94
GEO sample: GSM1925571
